# TRAF6 mediated IRF7 activation

Organism: Rattus norvegicus
Source: Reactome, Enrichment Map gene sets
Note: members projected from human orthologs

Genes (4):
Crebbp, Ep300, Irf3, Irf7

Identifier: 10185787
